# branched-chain amino acid biosynthetic process

Organism: Rattus norvegicus
Source: Gene Ontology annotations
Aspect: biological process
Evidence codes: IEP expression pattern

The chemical reactions and pathways resulting in the formation of amino acids containing a branched carbon skeleton, comprising isoleucine, leucine and valine.

Genes annotated directly (1):
- Bcat2 (branched chain amino acid transaminase 2): involved in, IEP PMID:11171603

Identifier: GO:0009082
Synonyms: branched chain family amino acid anabolism; branched chain family amino acid biosynthesis; branched chain family amino acid biosynthetic process; branched chain family amino acid formation; branched chain family amino acid synthesis
Parent terms: is a branched-chain amino acid metabolic process; is a carboxylic acid biosynthetic process
Child terms with annotated genes: L-leucine biosynthetic process (1)
